# activation of meiosis

Organism: Canis lupus familiaris
Source: Gene Ontology annotations
Aspect: biological process
Evidence codes: IBA biological aspect of ancestor; IEA electronic annotation

Any process that starts the inactive process of meiosis.

Genes annotated directly (2):
- MEIOSIN (meiosis initiator): involved in, IEA
- STRA8 (stimulated by retinoic acid 8): involved in, IBA; IEA

Further genes annotated to more specific terms (1):
NPR2

Identifier: GO:0090427
Parent terms: is a positive regulation of meiotic nuclear division
Child terms with annotated genes: activation of meiosis involved in egg activation (1)
